Organism: Homo sapiens
Source: miEAA, NPInter mature

microRNAs (8):
hsa-miR-3164, hsa-miR-455-3p, hsa-miR-4316, hsa-miR-520a-3p, hsa-miR-525-3p, hsa-miR-18b-3p, hsa-miR-769-3p, hsa-miR-664a-3p

microRNA set: TSKU
